Gene list: glutamate metabolic process (GO:0006536)
Species: Saccharomyces cerevisiae
Database: YeastEnrichr library GO Biological Process 2018
Set type: genes annotated to a Gene Ontology biological process

Genes (13):
MEU1, PUT2, GAD1, CAR2, GDH1, CIT1, CIT2, PUT1, GLT1, IDH1, IDH2, GDH3, IDP1
